TIGD1 (tigger transposable element derived 1)
Homo sapiens, ChEA3, GTEx co-expression library

Content: the 300 genes whose expression follows the factor's most closely across GTEx samples

Co-expressed genes (300):
ZNF594, ZC3H8, PPP1R3E, ZNF419, HMG20A, ZNF75A, ZBED8L, C8orf44, ZNF721, ENDOV, THOC1, ILF3-DT, SNHG20, ZNF195, DICER1-AS1, ARRDC1-AS1, ZNF606, ZNF529, PELP1, CSTF3, MTERF4, TMEM42, C10orf95-AS1, TMEM161B-DT, ZNF226,
ZNF334, STAM-DT, FAM218A, PAXIP1-DT, PARP2, CAPN10-DT, ZFP62, ATXN7L2, EEF1AKMT2, SMYD5, TCERG1, ZNF789, HNRNPA1L2, RBM4B, SNHG21, ZNF772, PRMT7, AFG3L1P, OSGEP, MYADM, ZNF814, THUMPD3-AS1, ZNF638, ZNF302, MRPS31P5,
TARBP1, ZNF253, RBM26, UPF3B, EPM2AIP1, ZNF776, ANKRD26, AOC3, UQCC6, RSU1, SLF2, AP4B1, ZNF133, ZNF285, MIR4453HG, ANGEL2, ZNF549, CD151, ZNF418, NEURL4, TNKS, ATP6AP1L, PPIL3, NDUFAF6, SEC24B-AS1,
PTCD3, PSTK, COA1, ZNF436-AS1, TOGARAM1, MYO1C, ZGLP1, JRK, VARS2, ZSCAN30, IMMP1L, ERCC3, DCUN1D3, GPALPP1, DDX51, MTF2, COA5, ORC3, ZNF441, ZNF132, ZNF407-AS1, ZNF596, DNAJC3-DT, TRMT13, ZNF605,
ZSCAN26, PRR3, ZNF404, DNAJC9-AS1, MINCR, LRP10, TTC4, IL13RA1, STK25, EHD2, MDN1, PSMG4, SNX9, ZNF23, ZNF138, RPAP2, OR10AD1, ACYP1, RNF170, STX18-AS1, SH2B1, ZNF793, KPNA5, PRKRIP1, METTL6,
THAP9, ZNF785, STOM, TSC1, BRF1, ATL3, FASTK, DROSHA, HINFP, VN1R1, MELTF-AS1, POLR3A, LINC00515, ABHD10, GLMN, WDR59, ZNF540, ZNF32-AS1, SP4, SLC9A5, ZNF517, GTF3C5, ZKSCAN8P1, QTRT1, ANKS3,
NUP42, ZNF551, TMEM127, PHF6, TMEM147-AS1, GEMIN2, ZNF547, PRPSAP2, PHETA2, CNOT7, ERMARD, TMEM120B, ZNF197, TMEM94, THEM4, PSME3IP1, MAP3K7, UCN, PIDD1, RABL6, SUPV3L1, ZNF460-AS1, L3MBTL1, ZNF875, ZNF839,
IL21R-AS1, POLR1HASP, MSI2, COQ10B, FIGNL1, RIC3, GPBP1, MUTYH, RSAD1, NAPEPLD, MRPS25, SLC2A11, ATAT1, IQCC, SMARCAD1, TARS3, MKRN7P, SNHG19, HAUS5, RNF139-DT, CD93, AGK, CEP95, TLN1, GTPBP10,
DOCK11, PABPN1, RNPS1, BLCAP, SELP, ZBTB25, CDK5RAP1, EHMT2, ZNF248, ELK1, ATP5IF1, MLST8, ZNF135, CYB5R3, ZNF211, ZNF177, SPG7, FSD1L, ELP2, CEP290, LINC00665, ZNF550, EVL, RBM45, DFFB,
PARVA, NCBP1, PNN, ZNF182, GUF1, ZNF767P, GPS1, CWC15, ZNF140, ORC4, LIPT1, TEAD2, MPHOSPH9, CTBP1, GCFC2, CCDC66, WIPF3, ATP8A1, TDRKH-AS1, UQCC1, RMP64, ZNF692, RCOR3, RCHY1, HARS2,
CTNNA1, UBE2O, ABCC5, CAVIN1, FUS, ZBED8, CARNMT1, FOLR2, CAPRIN2, DNAJC27-AS1, ZNF682, CBX5, ZNF493, HSDL1, PPAT, POGZ, ITGB5, SLC25A14, GGT7, SART3, ERAL1, MATR3, ZNF497, CEP250, CD22,
CHTOP, LAS1L, FAM153B, PLXDC2, ZNF30, CEP97, RHBDD3, PTOV1-AS1, ZNF527, ESYT1, L3MBTL2, CIRBP, OFD1, OSGEPL1, ZNF146, COPS7B, COL4A2, DDX31, MBLAC2, LINC02449, LRP5, RAI2, NPRL2, TMEM109, ZNF780B
